Short first metatarsal
Homo sapiens, Human Phenotype Ontology gene annotations

Short first metatarsal bone.

Identifier: HP:0010105
Synonyms: First metatarsal hypoplasia; First metatarsals hypoplastic; Short 1st long bone of foot
Parent terms: is a Abnormality of the first metatarsal bone; is a Short metatarsal

Genes with this phenotype in their diseases (6):
- EP300 (EP300 lysine acetyltransferase): Rubinstein-Taybi syndrome due to EP300 haploinsufficiency (OMIM:613684, 3/3)
- FGFR1 (fibroblast growth factor receptor 1): Jackson-Weiss syndrome (OMIM:123150, 2/6)
- FGFR2 (fibroblast growth factor receptor 2): Jackson-Weiss syndrome (OMIM:123150, 2/6)
- HOXA13 (homeobox A13): hand-foot-genital syndrome (OMIM:140000); Hand-foot-genital syndrome (ORPHA:2438, very frequent)
- TOP2B (DNA topoisomerase II beta): B-cell immunodeficiency, distal limb anomalies, and urogenital malformations (OMIM:609296, 1/1)
- VPS35L (VPS35 endosomal protein sorting factor like): Ritscher-Schinzel syndrome 3 (OMIM:619135, 2/2)
